EPS8
Homo sapiens, miEAA, NPInter mature

microRNAs (54):
- hsa-miR-101-3p
- hsa-miR-1197
- hsa-miR-1208
- hsa-miR-124-3p
- hsa-miR-1253
- hsa-miR-128-3p
- hsa-miR-130b-3p
- hsa-miR-1324
- hsa-miR-137-3p
- hsa-miR-138-1-3p
- hsa-miR-144-3p
- hsa-miR-196b-3p
- hsa-miR-200b-3p
- hsa-miR-200c-3p
- hsa-miR-2113
- hsa-miR-218-1-3p
- hsa-miR-2277-3p
- hsa-miR-25-3p
- hsa-miR-27a-3p
- hsa-miR-27b-3p
- hsa-miR-298
- hsa-miR-3120-3p
- hsa-miR-3166
- hsa-miR-32-3p
- hsa-miR-340-3p
- hsa-miR-345-5p
- hsa-miR-363-3p
- hsa-miR-367-3p
- hsa-miR-410-3p
- hsa-miR-4267
- hsa-miR-4269
- hsa-miR-4276
- hsa-miR-4282
- hsa-miR-429
- hsa-miR-4329
- hsa-miR-452-3p
- hsa-miR-4676-3p
- hsa-miR-491-3p
- hsa-miR-495-3p
- hsa-miR-506-3p
- hsa-miR-545-3p
- hsa-miR-548b-3p
- hsa-miR-548x-3p
- hsa-miR-5688
- hsa-miR-569
- hsa-miR-589-3p
- hsa-miR-641
- hsa-miR-7-1-3p
- hsa-miR-7-2-3p
- hsa-miR-891b
- hsa-miR-892c-3p
- hsa-miR-922
- hsa-miR-92a-1-5p
- hsa-miR-92b-3p
